Organism: Caenorhabditis elegans
Source: WormEnrichr library PPI Hubs BioGRID 2018
Set type: interaction partners of the named gene

Genes (27):
apc-2 C16C8.12 CC8.1 cfim-2 cks-1 col-166 csn-5 dim-1 F54D10.7 fbl-1 ftn-1 H10D18.5 H10E21.4 inso-1 lev-11 marb-1 nhr-80 pfd-5 rpl-23A.2 scrm-1 spk-1 sqv-4 T22F7.5 wdfy-2 Y38C1AA.7
Y57A10A.24 Y69H2.3

Set: apc-11
